Organism: Homo sapiens
Source: miEAA, miRTarBase mature

microRNAs (7):
hsa-miR-6504-3p hsa-miR-5089-5p hsa-miR-101-3p hsa-miR-6788-3p hsa-miR-26b-5p hsa-miR-582-5p hsa-miR-1298-5p

microRNA set: DSC1
